Organism: Mus musculus
Source: miEAA, miRTarBase mature

microRNAs (5):
mmu-miR-139-5p mmu-miR-344d-3p mmu-miR-410-3p mmu-miR-344e-3p mmu-miR-31-5p

microRNA set: Dlx3
